# FOXL1 (forkhead box L1)

Organism: Homo sapiens
Source: ChEA3 tissue library, endocrine glands
Content: genes co-expressed with the factor in samples of this tissue

Co-expressed genes (300):
MYEOV MMP3 CSN1S1 SPANXC MAGEB1 IL13RA2 SPANXB1 LVRN DKK3 SPANXD COLEC10 MMP1 HAUS6P2 OR4Q1P NLRP10 RP11-697E23.1 AC171558.3 ARL14EPL AC171558.2 CCDC144NL ALX1 AC005336.4 CSN3 MMP13 LHX1
SPANXA1 SPANXA2 RP11-294C11.1 RP11-294C11.8 STATH CPA4 SGCZ RP11-294C11.7 DDX43P1 CDH13 CENPIP1 CLDN14 RP11-95M15.2 NAA11 OR11J2P SERPINB7 TFF2 KRT34 CYP4F11 MAGEC3 CTD-2287O16.3 TARDBPP1 LONRF2P1 OR4H6P CTAG2
NF1P6 SPATA31C2 CTD-2083E4.5 RP11-78F17.3 NIPAL4 CTD-2010I16.1 RP11-341G5.2 OR11H3P CSF2 SLC6A15 RP11-345K9.3 NCOA3 RP11-193H5.2 RP11-294C11.3 XAGE1B PHF2P2 RNASEH1P1 UGT1A10 OR11J5P UNC5D RP11-496I2.5 TP53TG5 C11orf87 UBE2V1P12 ANKRD33
IGHV1OR15-6 TIMP2 PRSS3 CXCL6 CEBPB PLPP4 AMTN OR51A10P OR51J1 RAB3B RPL18AP3 POTEM XAGE1A GOLGA2P11 GTF2IP3 AC093616.4 OR51B2 DKK1 PTGES3P5 OR51I1 NR1D1 ANKRD20A7P OR51K1P MAGEB2 CDCP1
RND3 RP11-170N16.2 HTN3 RP11-566K19.8 SOX5P1 RP11-618P13.1 OR52D1 CTD-2533G20.1 WSCD1 TMEM132A AC171558.1 RP11-294C11.11 RP11-460B17.1 COL7A1 PSG6 OR4N4 RP11-299H22.3 CCT5P1 PLCZ1 ST13P12 RPS19P6 AC073109.2 FOXC2 RP11-299H22.4 ZNF299P
CEACAMP10 KLF7 H1-6 USP24P1 LINC00431 SPATA16 SPOCK1 CNOT6LP1 SNX19P2 AC091813.2 RP11-456J20.1 CSN2 RP5-1049G16.4 AJAP1 RP11-983G14.5 PSG11 CBLIF PRPF19P1 CYP4A22 OR51B4 BCL2A1 MYOCD PPP4R4 ANKRD30BP1 RASSF8
GULP1 KLF7P1 SLC17A9 AC139712.2 ULBP2 VTA1P2 PYDC2 TEKT4 DNAAF11P1 SNX18P4 MSANTD2P1 LA16C-60H5.7 TNRC18P1 RMND5A MID1 RP11-526D8.7 DOK5 WTAPP1 RP11-252I13.1 RP11-81B23.1 KLHL21 MAPKAPK5P1 ACTBL2 HMGA1P1 PALM2AKAP2
IL20 PSG7 ANKRD50 CEACAMP6 NAP1L4P1 COL12A1 POU2F2 GABRQ OR51M1 RP11-278I4.1 DNMT3B IL12A RP11-781M16.1 CSAG3 TSC22D2 RP11-344E13.1 IL1A RP11-294C11.9 KRT79 RPL7P18 CXCL8 NF1P2 AL356585.1 AL356585.2 DKKL1P1
ADORA2B OR51B8P NBPF21P RP11-651J20.1 CEP295NL PSG3 ANGPTL2 OR4F15 RP11-551G24.2 SETP6 ADAM20P3 TPD52L3 ACTR3BP4 SLFNL1 ZNF335 IL24 PDE7B C12orf56 RPS20P15 AC104389.31 MPP3 TRIML2 RP11-288C17.1 OR51B3P SPRY4
GRPR BACH1 RPS3P2 AC133644.3 TRIML1 VENTXP3 RP11-566K19.11 RFPL4A RPP40P1 RNF103 RP11-32B5.2 RP11-472E5.3 ANO3 TMPRSS11F GTF2IP6 ADAMTS6 TMED7-TICAM2 UBTD2 RP11-294C11.10 NLRP3P1 IRS2 PMPCAP1 CEACAMP8 PTPRR CD274
LITAF SERTAD2 HCG4B TEX13B RESF1 HIVEP1 TMCC1P1 BASP1 ODAD2 CYCSP38 LYPD6 PLEKHA7 RNASEH1P2 GRAMD4P2 RPSAP52 ANKRD20A8P RP11-983G14.2 PSG9 TENT4A AC004231.7 GDNF RGMB ADGRL4 S1PR3 SYS1
PATL1 CSAG2 MAFG TOX2 CD177P1 NGF SPMIP9 OR51B5 RPS8P10 PMEPA1 NETO1 OR4N3P MCTP1 INHBA E2F7 OR4F14P HNRNPA3P9 ZBTB43 ARSI BCLAF1P1 EIF3FP1 LIMA1 CNBD1 GJC1 FOXD1
